Organism: Macaca mulatta
Source: Gene Ontology annotations
Aspect: molecular function
Evidence codes: IBA biological aspect of ancestor; IEA electronic annotation

Genes annotated directly (2):
- GCNT1 (glucosaminyl (N-acetyl) transferase 1): enables, IBA; IEA
- GCNT3 (glucosaminyl (N-acetyl) transferase 3, mucin type): enables, IEA

GO term: beta-1,3-galactosyl-O-glycosyl-glycoprotein beta-1,6-N-acetylglucosaminyltransferase activity
Catalysis of the reaction: UDP-N-acetyl-D-glucosamine + beta-D-galactosyl-(1->3)-N-acetyl-D-galactosaminyl-R = UDP + beta-D-galactosyl-(1->3)-[N-acetyl-beta-D-glucosaminyl-(1->6)]-N-acetyl-D-galactosaminyl-R. This reaction is the addition of N-acetyl-alpha-D-glucosamine to the core 1 structure of O-glycans forming core 2.
Identifier: GO:0003829
Parent terms: is a acetylglucosaminyltransferase activity; is a catalytic activity, acting on a glycoprotein
